# TFCP2L1 (transcription factor CP2 like 1)

Organism: Homo sapiens
Source: DoRothEA, low-confidence levels D and E
Confidence scale: A (highest, curated) to E (lowest, predicted from motifs or co-expression)

Confidence E, negative mode of regulation (455):
LAMA4 SYN2 HCLS1 PRRG2 JAM2 SLC4A11 H1-0 DSP HNF4A SLC13A2 AP1B1 ALOX5 CSTA NUDT16 CPT2 ALOX5AP EFEMP2 ALDH1L1 PTK2B DOP1B MTSS1 FCGBP PKIB SULT1C2 TGM5
DSC2 MARCKS GSR PRODH FAM124A NDE1 DCST1 DOCK8 SLC44A4 CDH1 SDR16C5 SMPDL3B P2RY1 CMTM4 TST AP1M2 CPXM2 FAT2 PRKAB1 FMO5 FXYD6 TFAP2C NKG7 PTPN3 PASK
ELAPOR1 SMIM22 VSIG4 EPB41L5 EPCAM TLR2 LYPD6B SHMT1 PIP5K1B ESRP1 TNS4 KRT7 SLC66A2 TMIGD3 DOCK2 CGN TFEC MLX RNASE6 GBP1 IL17RE MCCC2 CRYBG1 CAPN8 TBC1D16
DNM2 MYO5C MARVELD3 PIK3R5 TMEM45B STXBP1 SHTN1 TMPRSS2 PCK2 AACS DDR1 SLC31A2 ARHGAP8 ABCC3 MFSD2A PTPRJ KCNK5 MERTK HOOK1 CCDC102B KRTCAP3 SULT1B1 CYP4F22 IRF5 CD53
SPINT1 SLC7A7 RAP1GAP2 CFAP251 FAM3B ZBTB7B TLR8 ATP1B1 ETNK2 BLM GCNT3 SPTBN2 PICK1 SH3BP4 INCENP ST14 RETSAT SOWAHB TJP3 TRIM69 SMAP2 PLEKHH1 ST6GALNAC1 MUC1 TBC1D2
IL1R2 BSPRY TIMP4 ARHGEF38 PRR15L NHSL3 NSDHL ARHGAP45 VAMP8 SACK1E ZDHHC12 GGT6 TMEM238 ATP2B4 SLC67A1 CACNA1I SLC7A6 MAFB CYP11A1 GTF3C2 C9orf152 CHAD LIPH HSD11B2 FLT3
PLCB1 LPAR5 OGFRL1 ICA1 CDCP1 AKR1B10 MT1X PROSER2 NRP1 PTPN6 SMTN MSR1 PEA15 CD163 IGSF21 IRF8 PKIG PRNP ACACB IL18 MRC1 CLDN4 ZC3H12D SACK1F EVI2B
AZGP1 STAMBPL1 CTSS CYP4B1 RARRES2 PDZK1IP1 KCNQ1 MROH1 SAPCD2 LINGO3 DCLK2 ACP5 KRT18 GLUL EPB41L4B HMGB3 SCAMP2 HSD17B4 PYGM DHCR24 GIPR PCSK1 EFR3B BCAS1 TRIM14
ARHGAP30 FKBP5 TMEM125 SCNN1G TMEM236 RNF128 SMARCD2 TMEM86A SERPINI1 SGPP2 KCNC3 ARG2 CHP1 LRATD2 SIRPB2 NID1 SASH3 FOXA1 MYO6 CWH43 CKMT1B UBE2E2 GEM SLC25A10 GSTO2
KSR2 RORC CD200 VDR CRYBG2 ATP13A4 ADAM19 TBXAS1 KLF15 LSR SLC39A11 ACSF2 FMN1 TMEM213 LRRC1 ILDR1 TRPV6 CLDN7 CLDN3 PLA2G4F SERINC2 C4BPB PRRG4 ESRP2 RBM47
GRHL2 VPS25 MARCO NEDD4L STK17B PPARG TCHH DEFB1 LRRC31 CES3 OPLAH DSG2 MISP BAIAP2 SCNN1A ATP1A1 ELF5 GPRIN2 NIPAL1 MS4A4A CTNNAL1 APOBR TMEM63C FHDC1 LGALS9C
WDR72 FOLR1 SLC9A2 PPP2R5B PSD4 TEAD2 GPX2 ASL LANCL2 ATP6AP1 SULT1E1 KDF1 SCNN1B SLC7A8 KRT19 BAG2 TSPAN8 HKDC1 ANPEP ITGB2 HIP1R GALNT6 CA12 PC C1orf162
PPP1R14C OVOL2 KRT15 CLDN8 HMGCR IRX3 USP43 MSC ZYG11A CFTR PSME4 CD24 CAMSAP3 LIFR NEBL SLC28A3 RAP1GAP APH1A MMP7 EMX1 MYH14 PRSS8 NECTIN4 CDH16 SNX8
STXBP2 USP54 TBC1D14 ARSD CLEC4E CTNNBIP1 ADAMDEC1 LIPM TSPAN1 NCKAP1L RAB17 LEP PEX11B MFSD1 C1orf210 MARVELD2 C1orf116 VENTX ZNF552 SCIMP TMCC2 SCGN WWC1 FBP1 PLEKHO1
SSH2 TTPAL SYT8 ACOX1 TLCD1 BICDL2 CARMIL1 EGFR TNFRSF11A SLC26A9 CHPT1 SLC29A2 DUOXA1 SERPINA1 MSLN CAPN13 CES2 RPS6KA1 CKMT1A CASTOR1 LINC03040 BAALC SLC9A7 PYGB TTC39A
CDH20 SLC37A2 CBLC F2RL1 HNF4G TMEM164 ALOX15B SOX9 AKR1C3 ZNF750 TMEM171 EHF SMIM24 HOMER2 EPS8L1 C5AR2 NUDT18 NFAM1 MDM2 MAL2 OTULINL MACROH2A1 EDN3 GPRC5C FXYD3
JAM3 INAVA PDCD4 TBC1D8 IGLL5 HGD MLPH PFKFB2 SERPINB5 PKP3 FANCI PKP2 IRF6 TLN2 PIGR MAP7 CYP2S1 FLVCR2 FGF2 CLEC7A SGK1 SYK FGD2 TTC6 C3AR1
PPP1R1B PLS1 CPM ARMC12 ABHD12 TESMIN SNX30 VIPR1 FYB2 SLCO2B1 RASSF4 PRSS36 RTCB GRN SLPI KLHDC7A KLF13 SACK1H TET3 SLC26A2 CHKA FGD4 WIPI1 SLA COL17A1
CD164L2 PLEKHG6 GJC3 VAV3 FUT3
